GO term: alpha-1,3-mannosyltransferase activity
Species: Xenopus tropicalis
Database: Gene Ontology annotations
Description: Catalysis of the transfer of a mannose residue to an oligosaccharide, forming an alpha-(1->3) linkage.
Identifier: GO:0000033
Parent terms: is a mannosyltransferase activity
Child terms with annotated genes: GDP-Man:Man(1)GlcNAc(2)-PP-Dol alpha-1,3-mannosyltransferase activity (1); dol-P-Man:Man(5)GlcNAc(2)-PP-Dol alpha-1,3-mannosyltransferase activity (1)
Aspect: molecular function
Evidence codes: IBA biological aspect of ancestor

Genes annotated directly (1):
- alg2 (ALG2, alpha-1,3/1,6-mannosyltransferase): enables, IBA

Further genes annotated to more specific terms (1):
- alg3 (ALG3, alpha-1,3- mannosyltransferase)
